Organism: Homo sapiens
Source: Harmonizome dataset Klijn et al., Nat. Biotechnol., 2015 Cell Line Gene Expression Profiles
Set type: cell line
Association: gene-cell line associations by differential expression of gene across cell lines
Measurement: gene expression by RNA-seq

High expression (952):
NMD3, RPS6KB1, HEATR6, PPM1D, BRIP1, DCLRE1B, TRIM37, HIPK1, BCAS3, NCOA3, LMBR1, SPPL2A, USP32, TMEM64, APPBP2, PRMT6, RAD51C, AP4B1-AS1, TUBD1, PSMD6, TAF3, ATXN7, SLC25A24, AP4E1, SLC7A2,
GPATCH2, PFDN4, THOC7, TRIM33, RABIF, BCAS2, SLC39A6, SYTL2, GATA3, AP4B1, TBC1D9, PSMD12, RMND5B, NOL11, INTS2, CELSR2, BPTF, NUP210L, ZMYND11, MED13, SFXN2, TLK2, ADNP, SULF2, SMG8,
USP8, RNF32, FTSJ3, NR2F2, ISOC1, PARD6B, NRAS, ZFYVE21, CSDE1, DCPH1, DYNLL2, CLTC, SIKE1, ZNF778, PSMC5, H3-3B, BOD1, EPS15L1, GABPB1, KICS2, ADAT1, SAMD15, TET2, POTEKP, EPB41L5,
NBPF1, MAPK6, PRR11, RABGAP1, TSEN54, SKA2, ANXA9, MIR4737, KRABD5, ARPP19, ZNRF1, WWOX, LINC00674, KPNA2, VMP1, ZNF217, SMARCD2, NBN, GAN, AK7, GREB1, ATMIN, ELP2, MAPK3, CDH26,
MRPS23, INIP, METTL2A, TMEM150C, MLYCD, DHX40, FAM120AOS, BCAS4, EAF1, SAP30BP, TRIQK, RAP2C, NUCKS1, TPD52L1, CERS2, CYB561D1, RAE1, RMND1, ASB7, RBBP5, GAPVD1, DCAF13P3, UGDH, TACO1, LEO1,
GID8, PIAS3, MREG, SPOPL, CABLES2, TCEAL4, LACTB, ANKRD50, CFAP206, NRBP1, USP10, WWP1, GET1, MBD4, EMP2, IGF1R, CCDC47, RBAK, TRMT2B, NELFCD, ZNF75D, LOC100506325, FAM185A, TANC2, TCF25,
MIR4720, METTL6, SMIM14, ZFP1, RAB21, TMEM164, DPY19L4, KIF22, GPD1L, STXBP3, HDGFL3, TOR1A, LCA5L, CENPN, RNF32-DT, PSMA4, SGO1, PIERCE1, RBM8A, FGD5-AS1, TBK1, ADCY5, IRS1, NUBP1, PRPF3,
PRICKLE2, H2BC20P, AMZ1, HMGN1, CCDC117, NPEPL1, COIL, AP1G1, OSR2, PRRT3, OTUD6B, CBX1, ABAT, DCTN5, TEX14, FLVCR2, TAF11, SEMA4C, THAP10, VAPB, RNF115, SPOUT1, CTCF, DDX23, UBE2Z,
SYDE2, RPL41, RBSN, SEMA3C, PPP4C, TOP1, MIR3064, FKBP4, UTP18, COX6C, MARVELD2, TASOR2, ALG1L1P, VEZF1, SPICE1, CMC2, PDCL, PRPF6, H2AC20, STX16-NPEPL1, ELOVL7, RAB22A, DNPEP, BRK1, SUMO3,
SNRNP25, DDX6, EEIG1, PPP1R3D, FAM120C, EPHA4, MYO5C, TRPM7, PPP6C, CMYA5, PRC1-AS1, TRNT1, H2AJ, GPER1, SPATA9, RNFT1, MRPL9, LSM3, UBE2V1, SUPT4H1, NT5C2, SLC38A1, RSBN1, RAD54B, SF3B3,
GABPB2, CYB561, SLC35C1, H2BC21, STRADA, PKIB, SYNJ2BP-COX16, PEDS1-UBE2V1, CPNE3, BRCA2, TVP23A, GJD3, AVL9, MBOAT1, TRAFD1, RAF1, PPM1L, ATAD2, MAN1B1-DT, NRIP1, DYNC2I2, DRC12, RFC3, TP53, TATDN2,
GLE1, TPBG, POLE3, FBXL22, COG7, STX16, HACD2, HELZ, NHERF1, LY6G5C, CAPN7, VTI1B, STARD10, AAGAB, NR2C2AP, ZNF823, TTF2, RARS2, COX16, RHPN1-AS1, SEPHS2, HNRNPAB, AMZ2, HIRIP3, GUSBP1,
DCAF7, PRUNE1, TBC1D10B, GRB2, SYTL4, PSMD7, PRKAR1A, LOC113230, GSTZ1, MED12L, ZNF480, EEIG2, MAP3K3, MRTFB, YTHDF1, LLPH, TMEM183BP, CASKIN2, TAF4, ZNF687, PREX1, DAZAP2, CHURC1, PPP2R5E, ARL3,
CUX1, IREB2, TAOK2, C9orf78, POLR3K, TEX2, ARMCX6, DPH3P1, VPS45, GOLGA1, SLC25A43, CHMP4A, FAM217B, BOLA1, ELK4, ZMAT2, RAB5A, ZSWIM5, TYW2, TMCC1, ATAD2B, NCAPG2, FANCI, LOC286437, PSMC6,
PALB2, NHP2, MIS12, N4BP3, ENSA, DPY19L1P1, FANCD2, CA12, RRP15, TTLL5, LYRM2, ZBTB2, TET3, GINS2, ZNF629, TAMM41, PRELID3B, DOLPP1, ENOX2, LOC554206, C1orf56, KDM5B, COX14, HAUS8, PSMC2,
ORC2, PHTF1, XBP1, TCFL5, CDIPT, ZNF652, CFDP1, LLGL2, GLA, MAML1, BRWD1, MAPK9, H2BC18, RMI2, TMED10P1, RSRC1, LNX2, TSPOAP1-AS1, CENPBD1P, ZBTB11, NEDD1, PCBD2, C2orf15, POLR2G, SERTAD3,
UBE4A, LCMT1, JAK2, SETD5, PPP1R13B, RDX, NSD1, ZNF594, POC1B-GALNT4, CHD6, PRC1, TMEM18, MAZ, HSDL1, MKS1, RRN3, EEF1AKMT1, USF3, RNF114, LOC400099, PIK3R1, AFG3L1P, SLMO2-ATP5E, H2BC6, ASF1B,
NBPF10, PNPO, MIR4657, NOMO3, SNX27, SULT2B1, PAF1, MKRN2OS, PABIR2, UBP1, PRG4, GALNT4, UBA5, PP2D1, LOC401052, UBL7-DT, PTPRG-AS1, ZBTB42, MRM2, STX6, HSCB, GPR137C, SENP8, RNF139, ANKRD39,
AMMECR1, RAB14, SYAP1, ZDHHC12, SLC35B1, CAMSAP2, FAM234B, AKT1, MED13L, MICU2, CREBBP, YBX2, VPS52, ARID4A, FUT8-AS1, PTRH2, MBNL3, PPP4R3A, LYSET, SEC11A, LARGE1, STYX, CD2BP2, TCEAL1, SIAH2,
PSMD6-AS2, ZNG1E, OAZ3, NUDT17, RANBP17, VMO1, GNA13, DECR1, ULK1, RHOBTB3, EMSY, CDC42SE1, TOGARAM1, SKIC8, ZFHX3, NIPAL2, TRAPPC2L, RXRA, LOC100093631, TNKS2-DT, KCTD13, RPE, MT-TS2, PSMG3-AS1, PSMC3,
HMGB3, EEF1A2, H2BC8, KAT6B, SAP130, NRDE2, SLC35A1, LOC100652972, AIF1L, SPOP, PRPF18, DDX5, C2orf69, NBPF11, SLC25A15, KCNK6, KMT5B, XPC, ZDHHC20, MTMR4, TTC3P1, H2BC5, RPRD2, DCTPP1, TTC39A,
TIMM8A, MIP, SNRPE, LOC731605, ZBTB26, KAT7, C3orf49, ZNF782, KLB, ZMYM2, ADCY9, ZNF732, CCDC7, DPP3, PPM1E, AMPD1, EMC3-AS1, MPHOSPH8, ZNF48, RACGAP1, CNNM4, HTATSF1, IFT38, SLC25A30, TMEM187,
DPM1, MRPL27, UBFD1, CNOT6, AKAP1, TDRKH, SLC12A5, PI4KB, DDX42, COQ10B, ZNF12, TM7SF2, ZNF75A, TBL1X, NBPF8, RBAK-RBAKDN, PSMA5, SRSF10, PSMD4, ATIC, SSR4P1, TINCR, AKAP11, TMEM170A, DBIL5P,
HCG25, CDK19, H2AC17, MT-TL2, ZNF346, BAZ1A, NRCAM, SF3B4, LRCH1, CHRNA5, PEDS1, PTPA, MOCS3, PAGR1, TRIP11, PHLPP2, RASGRP1, DERL1, ZBTB6, RMDN1, KCTD21, IFT46, WDR5B, RAD23B, MIR621,
DHRS4, ATXN1, HMGB1, FRS2, ARF3, CALM1, ZBED6, IFITM10, TFAP2C, METRNL, WDR73, ZNF627, MRFAP1, DTWD2, CCDC122, HNRNPH2, TOB2P1, ZNF564, GSPT1, ATP9A, HDAC11, SETDB1, TUG1, LSM14B, SNORA50A,
RAB8A, RBM23, RBM4, CCZ1B, THUMPD3, INTS8, CCDC81, LOC100506207, BAG5, CUTALP, ZNF718, NR4A2, VHL, CDH1, LRRC37A3, LPAR2, L2HGDH, ATXN7L3B, DHTKD1, PPP4R2, FANCD2OS, GPD2, HSPH1, HMCES, IPO4,
PCLAF, C9orf43, VIPAS39, CAND1, ZNF765, ACBD7, KRT18, BRPF1, MPP7, KRCC1, PRKACA, TSPAN13, SET, EAPP, USP15, DDB2, H2AC13, USP50, WDR97, PHF2, KBTBD2, SH3BP5, SCN1B, RPL36A-HNRNPH2, DHRS4-AS1,
H2AC11, PDS5B, C8orf76, TRPS1, METTL1, RBMX2, OSBPL2, PPP1R15B, RIDA, VIRMA, TPI1P2, NDUFV3, HAPSTR1, CRSP8P, SGK3, LINC03124, PLCB1, FAM120A, UPK2, MBTPS1, POGZ, AMIGO1, NCOA1, CCNE2, GDF11,
SLC9A1, ZFAND2A, SLC30A5, LARP4B, ALDH6A1, MON2, DBNDD1, THNSL1, EVL, HARS2, CNNM3-DT, H3C10, SPATA2L, COG3, ZNF410, ZNF100, STK38, MCM9, WDR89, PAK2, NKAIN1, LINS1, ZHX1-C8orf76, SKA3, TPTE2P5,
GABPB1-AS1, OSGIN2, CRY2, WAC-AS1, GNAI3, PKP4, VPS33B, EMC3, SETMAR, BLOC1S3, CCDC74A, SLC66A3, CCDC162P, NBEA, MBD5, AHSA1, RBM17, JARID2, KRT8, LUC7L, ERI2, TICRR, ARID2, MORC2, ZNF485,
MPHOSPH10, TM2D3, POLR3C, ZBTB41, GABPB1-IT1, NCBP1, TATDN1, PEX11A, GDPD3, POC5, ZNF443, FAM86JP, URAHP, SLC19A2, TSPYL1, TMED8, PPP3CA-DT, CYP1B1, DRC4, MTMR14, ENDOG, ZNF761, LYSMD1, SPATA2, LOC100129033,
ZNF433, STX17, SCYL2, PRPF4, PLPP6, SNX11, NGDN, KPNA1, SRP54, HEATR4, SP1, PTPN1, ODF2, SIDT1, CCT2, TRUB2, UBR5, GSE1, CBX5, DGKE, PSMA7, GRHL1, FBXL19-AS1, CHD8, ZBTB9,
SH3GLB2, NME2, USP3, OXNAD1, PRSS23, STC2, RAPGEFL1, NOXRED1, FUBP3, PCBP2, POLR2J, GNAS, GNB2, MARK3, HSBP1, BAG3, ZMYM5, FBXO21, GSTM3, SLC25A5, KBTBD7, SOCS4, KNOP1, UMPS, MRGBP,
PURB, ZC3H11A, TAF7, ARSD, HTR7P1, PSMB5, ZNF845, RARG, H2BC11, TIMM29, USP3-AS1, ARMC8, ZNF799, BBOF1, RRM2B, CRABP2, HOMER2, PRDM12, RTL8B, UNK, SIN3A, DAAM1, GTPBP4, NUP107, MAP3K2,
ANP32B, BCL2L11, DOC2A, UBR3, C8orf44-SGK3, TOB1, POC1B, ZMYND8, GLIDR, CIDECP1, CHMP1A, TCEAL3, ABCA5, THUMPD1, YTHDC1, ZFP90, DARS2, MYO6, SLC27A3, DIDO1, DHX9, NOP9, ABCA15P, STRBP, TBC1D30,
HMGA1P8, GSKIP, ATP5F1E, PDSS2, CCNT2-AS1, MCM10, FBXO22-AS1, RAC1, APRT, CDC40, LMNB1, COQ2, STK4-DT, ZNF253, PEX11B, DDIAS, ILF3-DT, MEPCE, TMEM116, SRPK2, FAM91A1, STOX1, ARFGAP2, PPIG, PDCL3,
COG4, WDR20, PANK3, PPP3CA, UCK1, PAAF1, ZNF701, EIF2AK1, ZNF174, ADRM1, C17orf58, CDC23, SLC35E1, RAB15, FANCM, IFT22, UBE2T, COMMD10, ZNF41, ADIPOR1, PIPSL, PCF11, TRAPPC10, ARHGAP44, TNFRSF10C,
SYNCRIP, FAM86C1P, SAYSD1, MIDEAS, CA5B, XIAP, FREY1, CNNM3, NOTCH3, MTHFD1, LRRC46, MTIF3, HYKK, ZRANB3, NBPF14, RBM45, THOC2, GDE1, ABHD5, GON7, GCH1, FBXO45, GTF3C1, MCCC2, MB21D2,
RTL8A, PPP6R3

Low expression (633):
SERTAD2, BTN3A1, MIR1825, AGPS, BTN3A2, BTN3A3, IGF2BP3, FAM229B, CASP3, C1RL-AS1, SNORD5, TIMM13, ZC3H12B, SPMIP4, DRD4, EXTL2, IL11RA, SDHAF3, BGLAP, CAPN3, SNORA8, ARHGEF2, GANC, SNORA20, ASIP,
SLFNL1, NUP98, GPX1, ARR3, ZNF177, TTC33, NAGPA-AS1, RGS2, RPAP1, SNORA25, RGS5, RWDD4, DNHD1, YOD1, POU6F1, CFL1P1, LINC02693, MAP1LC3B2, FAM135A, UBA7, SNUPN, GSDMD, RPL23AP82, UCN, SNORD59B,
GTPBP1, TRAPPC11, MICOS13, PKD1L1, TMEM220, TMEM230, OSBPL3, MAP1S, RCN1, ZBTB18, SNORA18, RAB11B-AS1, DNAH12, TMPRSS9, PGM1, LTK, CFAP97, NDUFA11, LOC100287497, RAB11B, SGTA, HERPUD1, BRWD3, TFCP2, FHIP1B,
GSDMA, ZNF175, SH3GLB1, ANKRD37, LRP2BP, ATP10D, SLC25A35, CDH23, AASDHPPT, LOC100507346, IFNGR2, ZSCAN30, NAALAD2, SLC30A7, CYP27A1, TUT4, MEF2D, UQCR11, NDUFB8, MSN, HLA-DOB, TK2, LRGUK, PNPLA6, HPX,
NEK9, UQCRBP1, GLI1, POFUT1, SEPTIN6, TMEM242, SGSM3, CNP, RANGRF, MIEF1, APOL6, SLC25A27, MCOLN1, LOC100506023, COLGALT1, NLRC4, CRYBG3, UBXN6, NLRC5, MTHFD2L, TMEM259, SSC5D, TCEAL9, REXO2, ARHGEF18,
ZNF441, ZNF649, ZNF264, RASA4CP, ETV1, CDKN2AIP, MIR658, S100A3, PSAT1, SNORA21, NSG1, USP30-AS1, RPL23P8, MIR423, ZNF844, TRIM17, ARSA, ARHGAP23, LOC400927, FURIN, MAFF, LOC100653137, GCGR, CNN3, AKR1B1,
ZBTB20, ACADM, APOBEC3F, BST1, HSD17B12, NDUFS7, SLC38A7, NAB1, QDPR, PACSIN2, FABP3, CREB5, TPP1, FAM13A, MALSU1, SNORA32, LZTR1, DESI1, RNF145, PIP4K2B, KANK3, TRIM68, PGM5P2, ZNF658, RPL19,
CHRM4, NCLN, ACSL4, MSANTD4, FRS3, MPP1, DCUN1D5, DDR2, TATDN3, VSIR, NR1D1, CDC42EP3, HLA-G, RADX, DR1, CAPRIN2, CCER2, MIR4469, ZSCAN5B, RGS14, GSTP1, TBC1D22A, SLC18B1, LOC439994, RRM2,
ST7-OT4, RTCA, SH3PXD2A, YWHAEP1, LOC399491, KDSR, MTMR2, SIGMAR1, LOC730257, TOM1, MIR4746, LOC100507033, GALT, PTCH1, LOC100132240, ZNF319, SNORD43, PHACTR1, SNORA5A, TMEM74B, STARD3, CPNE5, TPT1-AS1, SNORD83A, EIF3IP1,
CARS2, CIMAP1B, AARSD1, LINC00926, MSH4, NLRP1, TLR6, SLC66A2, BTBD19, SUN2, BPGM, GPR3, NIT1, ZNHIT6, ST3GAL2, ARFGAP3, AOC3, SCARNA2, SHISAL2B, CTSO, LOC100131564, MED24, DDA1, MFSD12, KCNIP2-AS1,
POLR2E, KLF13, TFB1M, DCTD, KLHL7, KBTBD3, LOC100506257, CORIN, ANKLE1, SHFL, LOC100506235, RAB38, BATF2, C1RL, ZNF655, LOC100289097, NCR3LG1, VILL, HSD17B14, CRLS1, LOC100132352, TMEM145, PDIA3, PALM2AKAP2, IFI27L1,
TICAM1, LINC00310, SNORD19, ZAN, PTPRB, SNORD14C, SNORD58A, GJC1, ARL4D, CERK, TAF1D, KCNC4, ABCC11, GJA9, PARP3, CCDC82, TRABD, TYMP, ZKSCAN8P1, LOC646999, APBB1, TAF10, RANBP3, HMGA1, EIF3F,
PARP10, GRIK1, HRH1, CORO6, MSLN, NSL1, SPDYE1, ZNF266, KLF16, BDNF-AS, MGST3, TBX10, USB1, BDNF, TCEAL8, MPZL1, NCSTN, PI4KAP2, XAB2, RHEBL1, LINC01530, ITPA, CASP4, FKBP1A-SDCBP2, GLS,
DDX52, RTCA-AS1, DHX58, ZNF513, LDHAL6A, PNPLA2, TMX2, ZFTA, TOLLIP, TSPO, AKAP6, KDM4D, CLPP, CYB5R3, ALKBH7, MED1, SLC25A12, ANTXR2, SNORD45C, APOBEC3C, GADD45A, REXO1, FRG1, LPGAT1, ZNF559-ZNF177,
SNORD83B, TAP2, LOC100506860, CCDC88A, TRMU, CPD, THOP1, GPR62, SBF1, JPH4, CACTIN-AS1, AP2B1, LAMA2, MID1, KATNB1, NUP42, ASXL1, PFDN2, IDH3B, SNORD38B, SNORA63, ITM2C, SKOR1, FTL, SLC39A3,
DDN, TMEM161B-DT, GGT1, SNORA66, MUL1, SEC16B, PPOX, MAP2K7, LOC100507071, CAPN2, PANK2, SH3TC1, GNAI1, GNPDA2, RAG1, UAP1, SIK3, TNFRSF14, LOC100128130, CDPF1, SNORD56, PSMB8, TMED5, TMBIM1, PRIMPOL,
RCAN1, MKNK2, BET1L, ZDHHC5, ABCC6, RASSF4, GNRH1, UFSP2, MOB2, RPS28, PDE4B, ANKH, GALNT2, MIR3652, MIR4461, TMEM123, ETS1, JAM3, BRI3, ZNF343, SF3A2, PTDSS2, SPATA1, CSNK1E, EFCAB5,
SNORD99, CLVS1, LYRM4, STIM1, DHX35, KCNAB1, SIK2, RABAC1, SDCCAG8, SLC12A4, TRIM78P, TM4SF1, RHOG, MYH11, JOSD1, MRPL34, PLB1, SNX25, GNPAT, RALY, ACAT1, SNORA4, POLR1F, SNAPC2, CDS2,
RBM7, FNTA, SEC31B, CD320, SATB1, OPN1SW, LIX1L, LMAN1, MYH7B, L3MBTL1, TBC1D19, PAQR3, TRIM21, CACTIN, CIB2, BTG3, CLIP2, ATM, TRPV2, SNORA24, HYCC1, MAFG, OSBP, FAM174C, TMC2,
GNG5, NIPAL3, KCNIP2, RIOX2, MEGF8, SPRY2, LOC100506458, AKT3, FBXL12, KIRREL1, TFEB, ARL10, LOC389247, MXRA8, PML, COASY, ZNF699, ANGPTL6, SZT2, AGBL3, FAM13A-AS1, TRPC4AP, S100A5, TLN1, DNAJB4,
CPOX, SNORD45A, CELF6, HKDC1, PLS3, APBA3, SCO2, RAB41, DYNLT4, ZNF827, TRIM9, FYRD1, SLC23A2, LOC653739, SGTB, CTSC, IRAK1BP1, MRPL23, GRAMD1B, RBCK1, LMF2, TNFRSF10D, LAT2, PLCE1, CLP1,
MAP3K7CL, KLHL15, SERPINE3, LOX, TIAM2, GABARAPL1, USE1, TRIM5, FLJ45513, VEGFB, DRC3, ALDH2, BACH1, EIF4EBP1, CATSPERE, TPGS1, ALG14, ZDHHC1, ITGA9, C1GALT1, SNORD100, SNORA52, JRKL, SLC16A1-AS1, NDUFA7,
NPHP1, SLC35F2, CATSPER2P1, NEURL2, STAMBPL1, COMMD9, CLCN7, MRPL55, LOC100287049, MIRLET7BHG, MIR3620, ETV5, RBP5, RPGRIP1L, FXYD5, CSNK1G2, LOC100129931, SNORD74, LOC643770, CMTM7, GTF2A2, EFCAB7, NICN1, TMPRSS5, SNORA1,
STX18-AS1, RRP7BP, CHID1, SRP54-AS1, FBXL20, MVB12A, GUK1, MED25, SAPCD1, PSPH, CEP57, DGLUCY, RASAL2-AS1, PPT2-EGFL8, MIR4687, LENG8, IRAK2, PDK1, GOLM1, VN1R1, MAPK12, CYLD, EYS, PLCXD2, PLK3,
MSANTD2, TECPR1, SLFNL1-AS1, TMEM240, SLC16A1, KCNH4, PHC2, PIK3C3, ATF4, PEX6, SLC39A14, CIAO2B, ATAD3B, LOC100506486, TSSK3, PRNP, SNRPB, COPA, CACNA1A, SLC39A10, LOC171391, STPG1, ZNF436-AS1, FDXACB1, RAB3GAP2,
THYN1, LINC00667, LOC646626, SNHG28, CDCP1, PEX19, BBS7, UBOX5

Gene list: MCF-7
A immortal human breast-derived cell line cell that has the characteristics: Human cell line derived from breast adenocarcinoma. TKG0479 (Deposited from Tohoku Univ.). (Cell Line Ontology, CLO_0050868)
